Organism: Rattus norvegicus
Source: Alliance of Genome Resources disease annotations
Evidence codes: IEA electronic annotation

Associated genes (1):
- Pex1 (peroxisomal biogenesis factor 1): implicated via orthology, IEA based on PEX1 (Hsa), Pex1 (Dme)

Disease: peroxisome biogenesis disorder 1B
A peroxisome biogenesis disorder that is characterized by the overlapping phenotypes of neonatal adrenoleukodystrophy and infantile Refsum disease and that has material basis in homozygous or compound heterozygous mutation in the PEX1 gene on chromosome 7q21.
Identifier: DOID:0081240
Synonyms: PBD1B
Parent terms: is a autosomal recessive disease; is a peroxisomal biogenesis disorder
